Staphylococcus xylosus: curated Gene Ontology annotations
Source: UniProt-GOA
Evidence codes: ISS sequence or structural similarity

protein-N(PI)-phosphohistidine-sucrose phosphotransferase system transporter activity (molecular function, GO:0022878)
- scrA (PTS system sucrose-specific EIIBC component): enables, ISS
